Organism: Homo sapiens
Source: Harmonizome dataset GeneRIF Biological Term Annotations
Set type: biological term
Association: gene-biological term associations from literature-supported statements describing functions of genes
Measurement: association by literature curation

Genes (41):
ACE, ACTN3, ADIPOQ, ADRB3, APOA1, APOE, APP, BDNF, CD34, CETP, CHRM2, CHRM3, CRP, CYBB, EDN1, FTO, ICAM1, IGF1, IGF1R, IGF2, IL6, IL6R, IL6ST, LCAT, LIPC,
LPL, MAPK11, MAPK3, NCF1, NCF2, NOS1, NOS3, PPARA, PPARD, PPARG, PPARGC1A, PSEN1, PTX3, TBC1D4, VDR, VEGFA

Gene list: sedentary
